Organism: Homo sapiens
Source: Alliance of Genome Resources disease annotations
Evidence codes: IEA electronic annotation

Associated genes (1):
- IDH2 (isocitrate dehydrogenase (NADP(+)) 2): implicated via orthology, IEA based on Idh2 (Mmu)

Further genes annotated to more specific terms (179):
ACE ACE2 ACP5 AGER AGTR1 AGTR2 ALPG ALPI ALPL ALPP AMER1 ANKH ANXA11 AR ATP6V0A1 ATP6V0A2 ATP6V0A4 ATP6V1H AXIN1 BANF1 BANF2 BAX BCL2 BGLAP BMP15
BMP2 CA2 CALCR CCDC154 CCN2 CFTR CIITA CLCN3 CLCN4 CLCN5 CLCN7 COL1A1 COL1A2 COPB2 CSF1 CSF1R CSH1 CSH2 CSHL1 CTSK CXCL1 CXCL2 CXCL3 CXCL8 CXCR4
CYP17A1 CYP19A1 CYP27B1 CYP2R1 CYP3A4 DMP1 DSPP EGF ELN ESR1 ESR2 EXT1 EXT2 EXTL1 EXTL3 FAM111A FAM20C FGF23 FGFR2 FOXL1 GC GH1 GH2 GHR GJA1
GOLM1 GSR GSTP1 HIF1A HNRNPA1 HNRNPA1L2 HNRNPA1L3 HNRNPA2B1 HNRNPA3 ID4 IFNGR1 IFNL1 IGF1 IGF1R IGF2 IGFBP3 IKBKG IL10 IL1A IL1B IL1RN IL32 IL6 INPP5D IRAK3
IRS1 IRS2 ITGAV LAMA5 LEMD3 LEP LEPR LMNA LRP4 LRP5 LRP6 LRRK1 MAFB MAP2K1 MAPK14 MAS1 MICA MIR152 MITF MMP14 MMP2 MMP9 MSI1 MSI2 MTNR1A
MYC NFATC1 NHERF1 NHERF2 NHERF4 NOTCH2 NRIP1 OPTN OSCAR OSTM1 PCNA PDLIM4 PDZK1 PDZK1P1 PFN1 PHEX PLEKHM1 PLS3 POLR3B PPARG PSMC5 PTGER4 PTH PTH1R PTK2B
PTPN11 RUNX2 SH3BP2 SIRT1 SLC10A7 SLC29A1 SLC34A1 SLC34A3 SLC39A14 SLC4A2 SLC6A14 SNX10 SOD2 SOST SQSTM1 TBCE TCIRG1 TGFB1 TGFB2 TMEM53 TNF TNFRSF11A TNFRSF11B TNFRSF1B TNFSF11
VCP VDR VTN ZNF687

Disease: bone remodeling disease
A bone disease that results in formation or resorption abnormalities located in bone.
Identifier: DOID:0080005
Parent terms: is a bone disease
Child terms with annotated genes: kyphomelic dysplasia (1); bone resorption disease (107); osteomalacia (4); rickets (17); hyperostosis (39); osteosclerosis (38); Bent Bone Dysplasia Syndrome (2)
